# Serotonin receptor 2 and ELK-SRF/GATA4 signaling

Organism: Homo sapiens
Source: Enrichr library BioPlanet 2019
Set type: genes taking part in a curated pathway
Resource: https://tripod.nih.gov/bioplanet/

Genes (16):
HTR2C, SRF, RAF1, GATA4, RASGRP1, ELK4, ELK1, GNAQ, HTR2A, MAP2K1, RASGRF1, MAPK3, ITPR1, MAP2K2, MAPKAPK2, HTR2B
